FLUPERLAPINE
Homo sapiens, Probes & Drugs

Targets (16):
- DRD2 (dopamine receptor D2): biochemical pActivity 6.5
- CHRM1 (cholinergic receptor muscarinic 1): biochemical pActivity 7.6
- HTR6 (5-hydroxytryptamine receptor 6): inverse agonist, antagonist; biochemical pActivity 7.4
- HTR7 (5-hydroxytryptamine receptor 7): inverse agonist, antagonist; biochemical pActivity 7.5
- CHRM2 (cholinergic receptor muscarinic 2): biochemical pActivity 7.6
- MAPK1 (mitogen-activated protein kinase 1): biochemical pActivity 4.95
- HTR2B (5-hydroxytryptamine receptor 2B): biochemical pActivity 8.41
- HTR2A (5-hydroxytryptamine receptor 2A): biochemical pActivity 8.1
- DRD5 (dopamine receptor D5): biochemical pActivity 6.29
- CHRM5 (cholinergic receptor muscarinic 5): biochemical pActivity 7.6
- DRD3 (dopamine receptor D3): biochemical pActivity 6.59
- HTR2C (5-hydroxytryptamine receptor 2C): biochemical pActivity 7.25
- DRD1 (dopamine receptor D1): biochemical pActivity 7.12
- DRD4 (dopamine receptor D4): biochemical pActivity 7.68
- CHRM3 (cholinergic receptor muscarinic 3): biochemical pActivity 7.6
- CHRM4 (cholinergic receptor muscarinic 4): biochemical pActivity 7.6
